cell morphogenesis involved in neuron differentiation
Rattus norvegicus, Gene Ontology annotations

The process in which the structures of a neuron are generated and organized. This process occurs while the initially relatively unspecialized cell is acquiring the specialized features of a neuron.

Identifier: GO:0048667
Synonyms: neuron morphogenesis involved in differentiation
Parent terms: is a cell morphogenesis; part of neuron development
Child terms with annotated genes: auditory receptor cell morphogenesis (29); axonogenesis (389); photoreceptor cell morphogenesis (8); dendrite morphogenesis (89); vestibular receptor cell morphogenesis (2)
Aspect: biological process
Further genes annotated only to more specific terms: 482
Evidence codes: IBA biological aspect of ancestor; IEA electronic annotation; ISO sequence orthology; ISS sequence or structural similarity

Genes annotated directly (6):
- Lrp4 (LDL receptor related protein 4): involved in, IEA
- Mef2c (myocyte enhancer factor 2C): involved in, ISS; ISO
- Ophn1 (oligophrenin 1): involved in, IEA; ISO
- Rb1 (RB transcriptional corepressor 1): acts upstream of or within, ISO | involved in, IBA
- Tbcd (tubulin folding cofactor D): involved in, IEA; ISO
- Unk (unk zinc finger): involved in, IBA; IEA; ISO

Genes annotated directly: acts upstream of or within, ISO (9):
Foxg1 Gprin3 Hes1 Hexa Id2 Mnx1 Mycbp2 Slc1a3 Spr
